# AMY-SLEA-BNST GABA, allen brain

Organism: Homo sapiens
Source: Human Reference Atlas ASCT+B tables
Organ: allen brain
References: https://doi.org/10.64898/2025.12.15.694507

Gene markers (4):
NRP1, CNGB1, SCML4, GABRG1

Located in: basal forebrain
